# Reduction of neutrophil motility

Organism: Homo sapiens
Source: Human Phenotype Ontology gene annotations

An abnormal reduction of the cell motility of neutrophils.

Genes with this phenotype in their diseases (2):
- SLC35C1 (solute carrier family 35 member C1): leukocyte adhesion deficiency type II (OMIM:266265)
- RAC2 (Rac family small GTPase 2): neutrophil immunodeficiency syndrome (OMIM:608203, 1/1)

Further genes annotated to more specific terms (6):
- CEBPE (CCAAT enhancer binding protein epsilon)
- DNAJC21 (DnaJ heat shock protein family (Hsp40) member C21)
- EFL1 (elongation factor like GTPase 1)
- LCP2 (lymphocyte cytosolic protein 2)
- PMM2 (phosphomannomutase 2)
- SBDS (SBDS ribosome maturation factor)

Identifier: HP:0005400
Parent terms: is a Abnormal neutrophil physiology
Child terms with annotated genes: Impaired neutrophil chemotaxis (7)
